Organism: Homo sapiens
Source: Enrichr library GeDiPNet 2023
Set type: genes associated with a disease
Resource: http://gedipnet.bicnirrh.res.in/

Genes (11):
- ABCA1 (ATP binding cassette subfamily A member 1)
- ABCG5 (ATP binding cassette subfamily G member 5)
- APOA1 (apolipoprotein A1)
- FGFR1 (fibroblast growth factor receptor 1)
- G6PC1 (glucose-6-phosphatase catalytic subunit 1)
- KRAS (KRas proto-oncogene, GTPase)
- LDLR (low density lipoprotein receptor)
- LMNA (lamin A/C)
- PPARG (peroxisome proliferator activated receptor gamma)
- SLC37A4 (solute carrier family 37 member 4)
- SMPD1 (sphingomyelin phosphodiesterase 1)

Gene list: Xanthomatosis
